Organism: Homo sapiens
Source: GenCC gene-disease validity submissions

Genes (1):
- AUTS2 (activator of transcription and developmental regulator AUTS2): strong (autosomal dominant, Labcorp Genetics (formerly Invitae)) PMID:23332918 PMID:24776741; supportive (autosomal dominant, Orphanet) PMID:23332918; definitive (autosomal dominant, G2P) PMID:23332918 PMID:23650183; strong (autosomal dominant, PanelApp Australia) PMID:23332918 PMID:25205402

Disease: autism spectrum disorder due to AUTS2 deficiency
Identifier: MONDO:0014361
